# second antennal segment muscle cell

Organism: Drosophila melanogaster
Source: Alliance of Genome Resources curated wild-type expression

Any muscle cell (FBbt:00005074) that is part of some second antennal segment muscle (FBbt:00058802).

Genes expressed here (1):
- Itpr (Inositol 1,4,5,-trisphosphate receptor): (pharate adult stage P8, immunohistochemistry) PMID:7556937

Identifier: FBbt:00003278
Parent terms: is a adult somatic muscle cell of head; part of second antennal segment muscle
